# Prp19 complex

Organism: Homo sapiens
Source: miEAA, miRPathDB GO Cellular component mature

microRNAs (5):
- hsa-miR-149-5p
- hsa-miR-1914-5p
- hsa-miR-25-3p
- hsa-miR-338-5p
- hsa-miR-92a-3p
